Organism: Homo sapiens
Source: Enrichr library lncHUB lncRNA Co-Expression
Set type: genes whose expression correlates most with the named gene across public RNA-seq samples
Resource: https://amp.pharm.mssm.edu/lnchub/

Genes (100):
- ADAM20 (ADAM metallopeptidase domain 20)
- AGO3 (argonaute RISC catalytic component 3)
- ALMS1 (ALMS1 centrosome and basal body associated protein)
- ANKAR (ankyrin and armadillo repeat containing)
- ANKRD36 (ankyrin repeat domain 36)
- ANKRD36B (ankyrin repeat domain 36B)
- ANKRD61 (ankyrin repeat domain 61)
- ATAD2B (ATPase family AAA domain containing 2B)
- BIRC6 (baculoviral IAP repeat containing 6)
- BOLL (boule RNA binding protein)
- BRWD1 (bromodomain and WD repeat domain containing 1)
- C11orf65 (chromosome 11 open reading frame 65)
- CCDC7 (coiled-coil domain containing 7)
- CD160 (CD160 molecule)
- CDR1 (cerebellar degeneration related 1)
- CHORDC1 (cysteine and histidine rich domain containing 1)
- DGKH (diacylglycerol kinase eta)
- DNAH14 (dynein axonemal heavy chain 14)
- EBLN2 (endogenous Bornavirus like nucleoprotein 2)
- ELK4 (ETS transcription factor ELK4)
- ETDC (embryonic testis differentiation homolog C)
- FSIP2 (fibrous sheath interacting protein 2)
- GCNT7 (glucosaminyl (N-acetyl) transferase family member 7)
- GDAP2 (ganglioside induced differentiation associated protein 2)
- GJA9 (gap junction protein alpha 9)
- GPR21 (G protein-coupled receptor 21)
- GPR52 (G protein-coupled receptor 52)
- HAPSTR1 (HUWE1 associated protein modifying stress responses)
- HOOK3 (hook microtubule tethering protein 3)
- INO80D (INO80 complex subunit D)
- INTS6 (integrator complex subunit 6)
- KCNRG (potassium channel regulator)
- KMT2C (lysine methyltransferase 2C)
- LCOR (ligand dependent nuclear receptor corepressor)
- MAK (male germ cell associated kinase)
- MAP3K2 (mitogen-activated protein kinase kinase kinase 2)
- MBD5 (methyl-CpG binding domain protein 5)
- MYSM1 (Myb like, SWIRM and MPN domains 1)
- N4BP2L2 (NEDD4 binding protein 2 like 2)
- NFAT5 (nuclear factor of activated T cells 5)
- NHLRC2 (NHL repeat containing 2)
- NOTCH2NLA (notch 2 N-terminal like A)
- OCLM
- OR10D3 (olfactory receptor family 10 subfamily D member 3)
- OR11H1 (olfactory receptor family 11 subfamily H member 1)
- OR11H12 (olfactory receptor family 11 subfamily H member 12)
- OR1L6 (olfactory receptor family 1 subfamily L member 6)
- OR5P2 (olfactory receptor family 5 subfamily P member 2)
- OR8D2 (olfactory receptor family 8 subfamily D member 2)
- PBOV1 (prostate and breast cancer overexpressed 1)
- PHC3 (polyhomeotic homolog 3)
- PLEKHA3 (pleckstrin homology domain containing A3)
- POU5F2 (POU domain class 5, transcription factor 2)
- PRSS48 (serine protease 48)
- PUS7L (pseudouridine synthase 7 like)
- QSER1 (glutamine and serine rich 1)
- RALGAPA1 (Ral GTPase activating protein catalytic subunit alpha 1)
- RBM12B (RNA binding motif protein 12B)
- RC3H1 (ring finger and CCCH-type domains 1)
- RGPD6 (RANBP2 like and GRIP domain containing 6)
- RO60 (Ro60, Y RNA binding protein)
- SFT2D2 (SFT2 domain containing 2)
- SHPRH (SNF2 histone linker PHD RING helicase)
- SLC60A2 (solute carrier family 60 member 2)
- SPATA31G1 (SPATA31 subfamily G member 1)
- SPDYE1 (speedy/RINGO cell cycle regulator family member E1)
- SPDYE16 (speedy/RINGO cell cycle regulator family member E16)
- SPDYE2 (speedy/RINGO cell cycle regulator family member E2)
- SPDYE2B (speedy/RINGO cell cycle regulator family member E2B)
- SPDYE5 (speedy/RINGO cell cycle regulator family member E5)
- TAS2R13 (taste 2 receptor member 13)
- TAS2R19 (taste 2 receptor member 19)
- TAS2R20 (taste 2 receptor member 20)
- TAS2R3 (taste 2 receptor member 3)
- TAS2R30 (taste 2 receptor member 30)
- TAS2R31 (taste 2 receptor member 31)
- TAS2R39 (taste 2 receptor member 39)
- TAS2R4 (taste 2 receptor member 4)
- TAS2R46 (taste 2 receptor member 46)
- TAS2R50 (taste 2 receptor member 50)
- TNRC6B (trinucleotide repeat containing adaptor 6B)
- TVP23C (trans-golgi network vesicle protein 23 homolog C)
- TXNDC8 (thioredoxin domain containing 8)
- TYW5 (tRNA-yW synthesizing protein 5)
- UBN2 (ubinuclein 2)
- USP34 (ubiquitin specific peptidase 34)
- USP45 (ubiquitin specific peptidase 45)
- VPS13B (vacuolar protein sorting 13 homolog B)
- VPS13C (vacuolar protein sorting 13 homolog C)
- WDPCP (WD repeat containing planar cell polarity effector)
- WDR74 (WD repeat domain 74)
- ZBTB20 (zinc finger and BTB domain containing 20)
- ZBTB37 (zinc finger and BTB domain containing 37)
- ZNF124 (zinc finger protein 124)
- ZNF451 (zinc finger protein 451)
- ZNF460 (zinc finger protein 460)
- ZNF678 (zinc finger protein 678)
- ZNF81 (zinc finger protein 81)
- ZNF852 (zinc finger protein 852)
- ZNF891 (zinc finger protein 891)

Gene list: TTLL7-IT1
